regulation of release of cytochrome c from mitochondria
Mus musculus, Gene Ontology annotations

Any process that modulates the rate, frequency or extent of release of cytochrome c from mitochondria, the process in which cytochrome c is enabled to move from the mitochondrial intermembrane space into the cytosol, which is an early step in apoptosis and leads to caspase activation.

Identifier: GO:0090199
Parent terms: is a regulation of mitochondrion organization
Regulates: regulates release of cytochrome c from mitochondria
Child terms with annotated genes: positive regulation of release of cytochrome c from mitochondria (28); negative regulation of release of cytochrome c from mitochondria (21)
Aspect: biological process
Evidence codes: IBA biological aspect of ancestor; IEA electronic annotation; ISO sequence orthology; ISS sequence or structural similarity

Genes annotated directly (1):
- Plscr3 (phospholipid scramblase 3): involved in, ISS; IBA; IEA; ISO

Further genes annotated to more specific terms (48):
Akt1 Arrb2 Bad Bak1 Bax Bbc3 Bcl2l1 Bcl2l11 Bcl2l2 Bid Bik Bmf Bnip3 Casp6 Fam162a Fas Fxn Ghitm Gper1 Gpx1 Gzmk Hgf Higd1a Hrk Igf1
Lmna Mfn2 Mllt11 Mmp9 Moap1 Nol3 Opa1 Parl Pink1 Pla2g6 Plaur Pmaip1 Ppif Prelid1 Prkaa1 Prkaa2 Prkn Psmd10 Pycard Tnfsf10 Triap1 Trp53 Wdr35
